Disease: Diastolic Hypertension, Resistance to
Species: Homo sapiens
Database: Rat Genome Database disease ontology annotations
Identifier: DOID:9008282
Synonyms: KCNMB1-RELATED CONDITION
Parent terms: is a hypertension
Evidence codes: EXP inferred from experiment; IAGP association of genotype and phenotype

Genes annotated directly (1):
- KCNMB1 (potassium calcium-activated channel subfamily M regulatory beta subunit 1): EXP from CTD; IAGP from OMIM
